# BTK (Bruton tyrosine kinase)

Organism: Homo sapiens
Source: KEA3, PhosphoSitePlus 2021 library
Content: substrates from PhosphoSitePlus

Substrates (11):
- BTK (Bruton tyrosine kinase)
- NFKBIA (NFKB inhibitor alpha)
- GTF2I (general transcription factor IIi)
- IKZF1 (IKAROS family zinc finger 1)
- PLCG2 (phospholipase C gamma 2)
- TP53 (tumor protein p53)
- TIRAP (TIR domain containing adaptor protein)
- TEC (tec protein tyrosine kinase)
- ITK (IL2 inducible T cell kinase)
- DDX41 (DEAD-box helicase 41)
- BMX (BMX non-receptor tyrosine kinase)
